renal amino acid absorption
Canis lupus familiaris, Gene Ontology annotations

A renal system process in which amino acids are taken up from the collecting ducts, glomerulus and proximal and distal loops of the nephron. In non-mammalian species, absorption may occur in related structures.

Identifier: GO:1990297
Parent terms: is a renal absorption
Aspect: biological process
Evidence codes: IEA electronic annotation

Genes annotated directly (1):
- SLC6A18 (solute carrier family 6 member 18): involved in, IEA
